Hereditary hypophosphatemic rickets with hypercalciuria ORPHA:157215
Homo sapiens, Enrichr library Orphanet Augmented 2021

Set type: genes associated with a disease
Resource: http://www.orphadata.org/

Genes (101):
CYSRT1 SNAPC4 ZBTB12 LONP1 EIF4G1 NTN3 TAS1R3 DNASE1L2 ARFGAP1 LRFN4 ACAP3 CEP170B AMH KAZALD1 TSC2 CEP131 STPG3 DVL1 CCDC78 CCDC183 PLXNA1 SPATA25 PKD1 FASN NECAB3
PCSK4 INPPL1 NUMA1 PAK4 ANO8 NEURL4 AGRN PPP1R37 FBXL19 LAMA5 MTA1 TRIM28 SIX5 FSCN2 TNRC18 ZNF205 WDR90 SREBF1 SLC9A3 AP3D1 PKD1P1 CSPG4P10 ADAMTS13 GGN RHBDL1
GNG13 LRP5 KLC2 RABL6 HAGHL CHTF18 RAB11FIP3 NACC1 CUL7 SLC25A10 TPRN GPT MAPK15 GOLGA2P7 SCAF1 SLC16A8 TSSK5P PCNX3 SCNN1D PPP1R16A GCN1 ZNF768 INTS1 ZNF512B ARHGAP39
SLC4A2 IFT140 RNF224 MEX3D CDH24 SCRIB PPFIA3 KIFC2 KREMEN2 RECQL4 GJD3 SLC26A1 SPTBN2 CLUH HSD17B1P1 SLC34A3 LRRC45 MAMDC4 WFIKKN1 SCX RAI1 AJM1 GTF3C1 TEKTIP1 PRRC2B
TAOK2
